Organism: Homo sapiens
Source: Enrichr library Orphanet Augmented 2021
Set type: genes associated with a disease
Resource: http://www.orphadata.org/

Genes (102):
SOD3, SDC4, VKORC1, HEBP1, CRAT, SAA1, ACY1, CYB5A, SELENOP, FAM234A, SLC2A10, FBLIM1, C11orf24, ACOX2, FMOD, LMNA, RBP4, AZGP1, CHID1, RRAS, MYL9, PPIC, ANXA4, CD151, S100A16,
CYB5R3, MPST, SERINC2, DYNLRB1, F10, PARVA, ECH1, LGMN, DAP, EPAS1, C1R, MYO1C, PTGR1, NHERF2, TAX1BP3, BCAM, GRHPR, SCP2, PHYH, TNS2, DSTN, MOGAT2, ZFYVE21, NUCB1, PNKD,
PXDC1, C1QTNF5, ADH1A, FAM114A1, MGST3, FCN3, ADH1C, RAB13, SPATA18, GSTA1, COMT, C11orf52, VWA1, POLR2L, TXN2, C1S, C6, ANG, SORBS3, PKIG, GPX4, RNASE4, GIPC2, ECHS1, PCBD1,
LAPTM4A, HSD3B7, TMEM219, DECR2, TST, AADAC, ADH1B, POLR2E, RHOC, AGTR1, TMEM37, SERF2, EPHX1, AOX1, IL17RC, KDELR1, CISD3, ADI1, HSPB1, HMGCL, RAB11B, KDELR2, ASL, RARRES2, LAMB2,
MTARC2, LPIN3

Gene list: Hereditary methemoglobinemia ORPHA:621
